# H2BK120ac_IMR90

Organism: Homo sapiens
Source: Harmonizome dataset Roadmap Epigenomics Histone Modification Site Profiles
Set type: histone modification site profile
Association: gene-histone modification site profile associations by modification of histone near gene in cell or tissue
Measurement: histone DNA-binding by ChIP-seq

Genes (1330):
PJA2, PKIB, REXO2, APBB2, GATB, LOC100132356, LOC100507600, SP110, CCDC6, PCNX2, NTF3, NHLRC3, SPAG16, EFS, COL3A1, LINC02901, SCARNA16, MAPK1IP1L, SPATA2, CWC22, LOC145783, CCDC124, RRAGA, PDE5A, GTF3C3,
HEXIM1, USP15, SLC38A6, PDZRN3, LGALS1, CENPL, MIR4486, ZNF512, ATAD2B, EHF, PAWR, UBXN8, PMVK, LINC00161, CAPG, HHIP, HBS1L, NALF1, ALG14, DIAPH3, H2BC5, CFAP300, FBXO38, TAF1A, SMIM14,
BORCS5, THAP2, RAB28, IL13RA1, IFT81, CBR1, GABPB1-IT1, ACSF2, MRPL22, LOC154872, ZKSCAN7, CCDC122, CCDC88A, USF3, ZNF274, ANKRD44, ZFP28, RABL3, EXD1, MAGED1, ARSL, OSTC, SENP6, ACO2, RAD51AP1,
ZNF2, TMEM138, CLOCK, ATPSCKMT, NDUFB3, JAZF1-AS1, NUP85, NECAP2, COPB1, RAB13, DCTN4, QRSL1, IKZF2, ZBED8, TMEM184A, THRAP3, CBX3P2, PCBP1, GLIPR1L2, SUPT3H, PABIR3, MIR4636, DMPK, FSBP, RASSF3,
PIKFYVE, ARL6IP5, RPL22L1, SLC26A2, LOC285768, ITSN2, LOC100288842, SECISBP2L, LYSMD3, ZKSCAN4, ARAP3, MDH1B, MIR1282, CHM, CXCL2, HNRNPU, PHTF2, PSORS1C2, MIR2117, DBF4B, CALHM5, FAM156A, C1RL, MAPK13, HYCC2,
NUP35, PLEKHN1, FANCL, GYG1, ARHGAP42, HNRNPUL1, MIR1538, AVPI1, IKBKE, CLN3, ASNS, MDM2, TRIM5, HSPA9, MCC, IWS1, ARMCX4, TJP1, ATP10D, USF1, CCNI, MLC1, CD164, COXFA4, NCKIPSD,
MRFAP1L1, CAPZA1, POLE2, TMEM126B, KLLN, SLC9A7, IL1B, MIS18BP1, PGGT1B, WHAMMP3, TSLIG2, MIR4727, HSPB8, LOC100288846, TMEM220, JAK2, ZNF300P1, DDX17, NFATC4, SRSF10, KAT5, ALPK1, MOCS3, ORC6, RIC8B,
ISG20, TMEM92, PPP2R2A, SWAP70, ANAPC7, IFT52, OSR1, ALS2, ATP10A, MRPS28, VWA5A, CSDC2, COL4A6, SYNGAP1, PRORSD1P, CEP57L1, KLF9, PDZK1, AP2B1, CTDSP1, LIMA1, KLHL15, AK3, BANF1, RFTN2,
IRAG1, DYNLT3, ACVR1B, FBLN5, IFI44L, ACTB, S1PR3, UQCC1, SYTL1, HMGCL, SNCG, MTERF2, DHRS3, PTGS2, MIR181A2HG, GDF5, TSC22D2, CTDSPL2, ADO, H2AC20, PELO, FOSL2, ARL5B, MIR3184, ANTXR2,
S100A16, CCND1, TAPBPL, TBC1D23, CEP41, CEP85L, DRP2, WIPF2, BRCA2, RASSF8, GPATCH2, PLAC9, RNF121, GPD2, UFM1, THSD1P1, PLEKHG7, TMEM106A, SEC31A, ERAL1, NEMP2, PREPL, SVIL, KCTD9, TAF13,
SNAR-E, CISD2, PTEN, VASP, SFXN4, GALM, OSMR, MAST2, AOX1, PGAP4, LINC00467, MIR605, PIP4P2, MIR3154, CATSPERE, LRRC25, IFIH1, CCDC59, DDX20, IARS1, TMEM14B, GLRB, UPF2, ASB16, MAP4,
WASF1, NCKAP5, POU6F1, SPTAN1, PKIA, SLC2A3, LOXL3, ANKRD31, LNP1, PPP1R1C, PRKACB, CLASP1, ZNF358, PCGF1, ZBTB4, BDNF-AS, RREB1, TAF1B, DUT, SEMA5A, TP53BP2, TENT2, USP48, GOLPH3, PMAIP1,
SREK1IP1, CCDC28A, TMEM35B, ATG10, TBC1D8B, VIM, CCT5, LCA5, USP6NL, SOD3, TSPAN10, CDC42BPA, AP1G1, CDKAL1, GJA1, MON2, EPC1, TRMT5, SDCCAG8, KLF5, GBP1, LOC100287036, RAB23, TPM3, SCFD1,
CNOT8, C17orf75, TNRC18, RNASEL, CLHC1, LOC728084, TTC3, PSG11, TEAD4, APOBEC3B, RAD17, DDX50, TFEC, CLDN11, MIR3936, FBXW4, PSG6, RBM47, NECTIN3, SCYL3, PPP3CA-DT, HDLBP, CALU, CDC42SE2, YARS1,
TMEM219, CCDC167, SVBP, RUSC2, EP300, HMCN1, MAP3K12, AP1M1, BORCS8-MEF2B, POLE4, LOC399715, TMCO4, BMP10, IFT57, ACP3, VPS13B, PHTF1, ANKRD18B, TCEAL1, NEMF, ZSWIM2, ZFP36, C9orf43, LRRC23, GMFB,
LYPLAL1, TTC19, ECM2, SYTL3, LINC02694, NRDC, TCHP, LOC100506746, ADAM19, ACOT13, HDAC5, UCN2, SSH2, RSL24D1, RAD21L1, YWHAH, RCBTB2, IFT70A, MIR611, LYZL2, ATP2B4, TMUB2, ZNF544, THG1L, IL6ST,
RMP64, FMO5, LYPLA2, MFGE8, KLHL21, MIR4738, NSRP1, AMZ2P1, KIF18A, CAVIN3, DAP, KDM6B, ACTA2, TRPM7, MRPL35, DHX8, RNF115, H2BC21, TMEM258, HEPN1, OR2S2, MRPL3, MIR3926-2, MEPE, C1orf52,
COX17, STAM2, TMEM237, NEK3, SRP72, EIF3B, COL4A5, PRDX3, MIR143, PEX11G, UFL1, MIR155, PARP10, NUP93, GANC, TXNL1, RTN4, NR1H3, PITPNB, GTPBP10, METTL18, MED14, COG5, LINC01465, CFLAR-AS1,
GLIPR1L1, TCIM, UQCRC2, GAS2L3, TMBIM4, COPG1, ARHGAP12, COQ5, GNB2, PHKB, CMAHP, GPC6, ABI3, XRN1, EIF2B5, AAR2, DUSP16, CREB1, EMC4, BORCS8, RALA, SFT2D2, SIAH2, PPP1R12A, PLEKHM3,
STAT6, CFAP68, LRCH2, SNAP23, SRA1, SLC3A2, UFC1, GTPBP8, SYVN1, TRMO, PPP3CA, ANKRD10, ALG2, BRAT1, FDXACB1, ZGRF1, PGAP3, ECPAS, VIT, ORC3, RTP4, TNKS2, ERBB2, CASP4, TM9SF4,
KIAA0753, TIMM9, IL32, NUPR1, PRCD, GNRHR2, FAM138D, RAD51C, SPATA17, CLEC2B, IFT88, RAB31, DOCK10, SLC1A4, ZDHHC5, FRA10AC1, NUP42, LIMD1, TOR1AIP1, YIPF6, SLC8A1, DNAJC27, UBL7, RPL23AP32, C22orf15,
TMEM9B, ZNF222, SS18, POGLUT3, NDUFS4, IFT74, LOC100272217, CENPP, LOC100130451, GTSF1L, SLC11A2, ZC3H7B, RNF2, HILPDA, SNORD4A, FEN1, CTSK, UFSP2, ZNF271P, FCSK, ALDOA, CRY1, ZCCHC7, SMG7-AS1, RAP2B,
NHSL1-AS1, MIR4439, YWHAG, ATM, BCAP29, OPHN1, SPPL2A, PARD3B, PHF5A, PPFIBP1, MIR30D, GTF2E1, POLR3A, PAN2, SMIM10, HAS2, ZNF615, DYRK3, UBE4B, PTRHD1, CASC15, RCOR3, LSM14A, RNF217, NFATC3,
GPR37, LOC284080, IL36R, FUBP3, PSG2, NPTN, SLC25A43, SKIC3, NHLRC1, RPL23, GMEB1, ATP5PF, ARMCX3, CA13, NBAS, LMBRD1, SCARNA17, USP34, TRPV3, TXN2, C18orf54, LOC100507462, C1S, ABCG2, SLC9A9,
TGFBR1, IFIT1, ZNF200, TWF2, MIR423, MRPL46, TMCO1, MTX1, SPAG9, EPS15, TMLHE, KPTN, PYROXD2, TMOD3, RWDD2B, SNHG4, LPP, STK11IP, MCTS1, MTMR2, SUPV3L1, ABHD4, UBE2I, CD9, SUSD6,
TRMT10B, RACGAP1, PARVA, MPHOSPH10, SEPTIN2, CIMIP6, RNF182, ADRB2, BNIP3L, CSNK2A1, ANXA2, AGA, ITPKC, FRMD6, B4GALT5, MAN1A2, DPAGT1, SNCAIP, TRAPPC13, FLNC, RFX3, KANSL3, DERA, CDON, LOX,
FBXW11, MCCC2, UBE2D3, TIMM8A, STPG1, ELL2, TMEM140, IZUMO1R, CACYBP, EXOC3-AS1, BMPR1A, SYNJ2, ARMC8, SUPT6H, TNPO3, ITGA1, SLC19A2, YAE1, MOSPD1, DYNLRB1, THAP10, HARBI1, C5orf34, RUFY3, ST6GALNAC6,
ASCC3, N4BP2, ZBTB35, KMT2E, TRAM1L1, SEC24C, TADA3, SNTB1, C1orf54, MBOAT1, MRRF, CEP170, DPM1, TRIB1, XPOT, ARL4A, SLC9B1, CSTF2T, KCNJ5-AS1, CDK5RAP2, SPACDR, SKIDA1, UTP23, EDN2, RARS2,
ZNF462, CCN4, EPM2A, TBCK, OCIAD1, HECTD1, S100PBP, WDR12, DCTN6, ARHGAP11A, TUSC3, LINC01963, PIGP, PPP2R3C, LHFPL1, SULT1C4, TRIM56, DDX3X, HMGA1P7, ALG5, SGK3, NMRAL2P, SMAGP, PSMD7, MROH8,
APOBEC3C, BTN2A3P, PDLIM3, LDB3, TRIM25, PSMB5, PLPP3, OR4F6, TRIM44, SIK3, LPP-AS2, KDELR3, EIF1AD, TEP1, TOMM70, CLCF1, IL7R, EVC2, C17orf67, NCOA3, TICAM1, THUMPD2, ARF6, ZNF767P, HTR1D,
MSRB3, FAM221B, SERINC1, TIAM2, SLC22A4, TRIB2, CENPO, WWTR1, LINC02817, SMC3, C1QTNF2, RBM12B-AS1, ZNF780A, VPS8, EID1, AP3B1, CAB39, PCDH7, CARD8, NAA50, RPS26, INMT, TMEM26, DAAM2, SNUPN,
RAI14, TPI1P2, FBXO47, PAPSS2, ZYG11B, RHBDD3, STARD10, TARDBP, LOC100133315, TRIM38, MARCHF6, JPH2, STIM2, MAP3K4, NCEH1, KBTBD2, TWSG1, IBTK, CCDC34, ILRUN, FLJ13224, MPLKIP, VOPP1, ZSWIM7, MIR3926-1,
CAPRIN2, CCDC77, ZFPM2, TRAF6, ZSCAN31, MIR330, SGO2, UFD1, COL15A1, DYRK1A, ABCA12, PICK1, SND1-IT1, FASTKD2, ECHDC1, PIM1, DHX30, ACAA2, STAM, ZNF133, STK32B, EWSR1, NNT, JCAD, ERCC6L2-AS1,
UBXN1, ZDHHC17, UBAP2, TM4SF4, ATG4C, IKBKG, FIGN, RHOJ, PIK3IP1, CENPE, LIG3, HSPB2, RIOK2, DYNC2I2, GPR176, H2AC11, URM1, HNRNPR, DNAJA3, TSNAX-DISC1, CARF, EMC1, LOH12CR2, ALAS1, ERAP2,
TRPC3, CCDC83, GPCPD1, METTL15, GPX4, DNAJC27-AS1, MCEE, FILIP1, CLCN4, CAMSAP2, NEAT1, PAFAH2, ACTG2, PARP9, FBXW2, PRR13, NDUFS2, CXCL10, LINC00102, AGAP11, ASAH2B, ZCCHC9, ZNF83, EML4, MESP2,
EPS8, CNPY4, SRP14, C3AR1, ASB16-AS1, AMACR, BASP1, SDF2, NFKBIZ, HDDC2, PRDM8, AHI1, KMO, PRICKLE1, WDR26, MIR3148, FPGS, SYT11, CCDC15, ARHGEF40, DTX3L, ZSCAN26, GALNT6, ANKMY2, SUGT1,
RPL7L1, MIR4789, EIF4A2, STK38, METTL25, CASP2, DCSTAMP, RAB34, CYP51A1, FGGY, OR51T1, FRK, DAB2, TGDS, ATG13, RHBDD2, LOC100130992, NOL8, ZNF770, LDAF1, PFDN1, AK5, TSC1, PPP1R9B, CKAP2,
TTC28-AS1, RPL4, RPLP2, XRCC4, ZNF79, GRWD1, LRRK2, PPM1D, UBQLN1, PRDM10-DT, ANKRD13C-DT, ADAMTSL1, DDIT3, HEPACAM, TET2, STAR, ATXN7L1, PRH1-PRR4, GTF2F2, GNE, CA12, MIR3978, HSPB2-C11orf52, TXNDC17, COX7B,
CWC25, IGFBP5, PEX11B, HDAC8, UBE2L6, LOXL4, RCBTB1, SERAC1, C1QTNF6, MUSK, GNAI1, KCTD4, NGRN, MGRN1, TCF12, FERRY3, ADHFE1, ARPC4-TTLL3, TMEM71, CBY1, SNORD114-21, ZFP69B, DEDD, LNPEP, TMEM164,
GOPC, PKP3, GGT5, AKR1A1, BAX, LOC100131564, COMMD10, LOC728730, ERMAP, NMT2, PLK2, EIF6, AURKB, RNF138P1, LY96, TM2D1, NAP1L1, ZNF532, STRAP, RNF20, ARCN1, TRUB1, KDM5A, FN1, RBM34,
CSPG4, NLRP14, TRIM23, SNX21, SMARCAL1, AIG1, FBXO30, ZNF106, ST7-AS1, FZD9, USPL1, TDP2, NUCKS1, SPTLC3, MET, CCDC7, FKBP9, MATR3, DLD, UBA7, LACC1, ITGAV, CENPF, TMEM52B, B3GALT2,
RPL23AP82, SETDB1, ATP5MG, STAT3, EML5, PLAC8, LMNTD1, PRDX1, CCNL1, OXA1L, RNU12, CCRL2, ANKRD13C, DNAAF10, LRRTM2, PSMC5, NUDCD2, ARIH1, SLFN11, NFAT5, ADGRL4, SNPH, MRTO4, NONO, KIF13B,
FBXO8, ADM, CEP192, COA7, LHCGR, PLEKHA4, CD63, RASA1, PRDX4, IGFBP3, ANXA2R, LOC100287944, MIR4253, MTRF1, RAB38, ULBP1, RRM2, FAM167B, SLC25A21, SMARCE1, SAT1, GNPNAT1, NF1, ZSCAN30, CRPPA,
TAF1D, ZNF214, LOC100130691, RPL13AP20, KLHL27, ARAF, ADAR, ZSCAN9, RRN3P2, RTN4IP1, TAF6, RIOK3, MDFIC, HTRA3, ERLIN1, COLGALT2, CDC40, CHMP3, ASB2, ZBTB7B, SRBD1, FLJ42393, KRT23, ZXDB, ZNF300,
MAPK10, RBM27, MTERF1, DIS3L, POLDIP3, SND1, FIRRM, LOC284865, BTN3A3, GTF2F1, MAP4K3, PNO1, KISS1, HJURP, G6PC3, CHSY1, TMEM167A, CXCL3, MKKS, LIN7A, GLYCTK, TSHZ3, ABHD17C, FAP, FGD6,
CYBC1, FNTA, IFIT5, ZFC3H1, MIR16-2, PTCD3, PALS1, DDX60, MTHFD2L, MIRLET7I, PTGR3, MIR1281, PTP4A1, RFTN1, TGM2, YY1AP1, ZMYND11, SUGCT, NHLRC2, DYNC1LI1, LIN7C, GNAI3, PTN, POLR2M, CALCRL,
ZWILCH, IL21R, SSMEM1, LARP7, MAT2A, NEXN, LAT2, MIA2, RNU11, IFRD1, LBR, RGS2, IL12A, HBBP1, ADORA3, UBB, HEMK2, SERTAD2, KRTAP4-6, CALM3, RBM18, TOPBP1, DCN, TMEM168, SHMT2,
PSD3, CIBAR1-DT, NFX1, ROCK2, CEP135, CDIN1, VCPKMT, PPP1R3C, MOXD1, WWTR1-AS1, ATP2A2, TRIP11, SLC67A1, SP140L, AGPS, CLNS1A, SLC7A5P2, ASPN, ZBTB1, RFX5, GFPT1, DDX19B, TRPC4AP, POLR1A, RPL35A,
EED, CTSS, JPX, DARS2, LOC648987, MRPS11, GOSR2, INMT-MINDY4, PROSER1, RAMAC, TLR3, EDN1, SEPTIN11, TXNIP, LAMA2, ZFAND5, DPH5, MLKL, TCEAL9, BLOC1S2, DORIP1, DAP3, MRPS7, IRAK3, THBS1,
CHD3, GBP3, ARHGAP18, MAP3K1, POLE3, PLA2G4C, ZBTB25, INO80, NLRP1, PRRC2C, SLC2A2, UGCG, TSNAX, BMS1P4, ZNF565, SLC38A4, GOLIM4, XIRP1, BKGD, SLC2A12, KIAA0586, CFDP1, ERGIC2, ADNP, GABPA,
STARD4, TMEM135, RARG, PCSK7, SYDE1, LOC284648, GBE1, ACBD5, ACTRT3, CHIC1, KHDC1, RANBP6, NUFIP1, MIR4733, GPALPP1, HSD17B11, CD58, ATP6V0CP3, NMI, ENPP1, LOC643770, GRIPAP1, SMAD9, KNOP1, AKT3,
PLOD1, DLG2, CUTA, ASF1A, FAM13A, ABCB7, CEP250, NDUFAF4, SFSWAP, IFI27L2, MESTIT1, MAP2K6, ZBTB47, TM7SF3, IQGAP1, DISP1, PYGL, FUT4, ATP5MC2, TMEM260, SEC61B, AGPAT4, GPAT3, GNGT2, CD4,
METTL14, R3HDM4, DR1, MROH2B, MCMDC2, POLR3C, MYOCD, TRPA1, SNX33, COG3, CMSS1, ARSK, PRDM10, COL7A1, ST7L, P2RX4, CD59, ACYP2, SLC36A4, FCRLA, MT1E, AHI1-DT, SUCO, NXT1, PLPP1,
IFT70B, ITFG1, SERPINB8, AVEN, RAP1A
